# GTP-dependent protein binding (GO:0030742)

Organism: Mus musculus
Source: miEAA, GO Annotations indirect mature

microRNAs (53):
mmu-miR-15a-5p, mmu-miR-181a-5p, mmu-miR-126a-5p, mmu-miR-185-5p, mmu-miR-361-5p, mmu-miR-34b-5p, mmu-miR-466a-5p, mmu-miR-1198-5p, mmu-miR-181b-5p, mmu-miR-24-3p, mmu-miR-511-5p, mmu-miR-9-5p, mmu-miR-330-5p, mmu-miR-466n-5p, mmu-miR-1955-3p, mmu-miR-3473a, mmu-miR-466k, mmu-miR-297c-5p, mmu-miR-466e-5p, mmu-miR-466p-5p, mmu-miR-181c-5p, mmu-miR-466i-3p, mmu-miR-26a-5p, mmu-miR-297a-5p, mmu-miR-199b-3p,
mmu-miR-511-3p, mmu-miR-301b-3p, mmu-miR-466d-5p, mmu-miR-7b-5p, mmu-miR-758-3p, mmu-miR-1187, mmu-miR-466f-3p, mmu-miR-374b-5p, mmu-miR-207, mmu-miR-1958, mmu-miR-1a-3p, mmu-miR-466l-5p, mmu-miR-17-5p, mmu-miR-5098, mmu-miR-133a-3p, mmu-miR-124-3p, mmu-miR-1903, mmu-miR-199a-3p, mmu-miR-693-5p, mmu-miR-882, mmu-let-7b-5p, mmu-miR-466i-5p, mmu-miR-362-3p, mmu-miR-324-3p, mmu-miR-297b-5p,
mmu-miR-329-3p, mmu-miR-340-5p, mmu-miR-181d-5p
